# Regulatory CD8+ T cell, Uterus, Uterine sarcomas

Organism: Homo sapiens
Source: CellMarker 2.0
Tissue: Uterus
Condition: Uterine sarcomas

Marker genes (1):
- FOXP3 (forkhead box P3): experiment (PMID 34799669)

Papers: FOXP3+ T cells in uterine sarcomas are associated with favorable prognosis, low extracellular matrix expression and reduced YAP activation. NPJ precision oncology 2021 (PMID 34799669)
